# centrosomal and pronuclear rotation

Organism: Caenorhabditis elegans
Source: Gene Ontology annotations
Aspect: biological process
Evidence codes: IMP mutant phenotype

The rotation of centrosomes and associated pronuclei in one-cell embryos such as those of Caenorhabditis elegans, occurring as a transition between pronuclear migration and pronuclear fusion.

Genes annotated directly (2):
- dnc-1 (Dynactin subunit 1;Dynein associated protein domain-containing protein): involved in, IMP PMID:9778526
- dnc-2 (putative dynactin subunit 2): involved in, IMP PMID:9778526

Identifier: GO:0035047
Parent terms: is a developmental process involved in reproduction; is a cellular developmental process; part of single fertilization
